# MP_DECREASED_MINIATURE_INHIBITORY_POSTSYNAPTIC_CURRENT_FREQUENCY

Organism: Mus musculus
Source: MSigDB 2026.2.Mm, Mammalian Phenotype Ontology

decrease in the number of occurrences of miniature inhibitory postsynaptic currents per unit time

Members (27):
Rab10, Iqsec3, Fgf7, Kctd13, Arid1b, Clstn3, Igsf9, Gabrb1, Ptprt, Vps54, Stx1b, Git1, Igsf21, Glra1, Slc6a5, Dlx6os1, Zdhhc7, Pacsin1, Slitrk3, Adcy2, Nbea, Hgsnat, Usp7, Bckdk, Nlgn2,
Lhfpl4, Chd8

Exact source: MP:0014383
